Organism: Homo sapiens
Source: miEAA, NPInter mature

microRNAs (13):
- hsa-miR-200a-5p
- hsa-miR-214-5p
- hsa-miR-378b
- hsa-miR-422a
- hsa-miR-378h
- hsa-miR-378i
- hsa-miR-378f
- hsa-miR-379-3p
- hsa-miR-141-3p
- hsa-miR-378e
- hsa-miR-378c
- hsa-miR-378a-5p
- hsa-miR-378d

microRNA set: AC133528.2
